Organism: Homo sapiens
Source: Harmonizome dataset CCLE Cell Line Gene Mutation Profiles
Set type: cell line
Association: gene-cell line associations by mutation of gene in cell line
Measurement: gene mutation by hybrid capture sequencing

Genes (114):
- AAK1 (AP2 associated kinase 1)
- ADAM17 (ADAM metallopeptidase domain 17)
- ADAM28 (ADAM metallopeptidase domain 28)
- ADAMTS18 (ADAM metallopeptidase with thrombospondin type 1 motif 18)
- ADAMTSL3 (ADAMTS like 3)
- ADGRG4 (adhesion G protein-coupled receptor G4)
- AGAP2 (ArfGAP with GTPase domain, ankyrin repeat and PH domain 2)
- AKAP12 (A-kinase anchoring protein 12)
- AKAP9 (A-kinase anchoring protein 9)
- AKT1 (AKT serine/threonine kinase 1)
- ALPK3 (alpha kinase 3)
- ARID1A (AT-rich interaction domain 1A)
- ATP11A (ATPase phospholipid transporting 11A)
- AURKC (aurora kinase C)
- BCR (BCR activator of RhoGEF and GTPase)
- BIRC6 (baculoviral IAP repeat containing 6)
- CACNB2 (calcium voltage-gated channel auxiliary subunit beta 2)
- CAMK4 (calcium/calmodulin dependent protein kinase IV)
- CDK11B (cyclin dependent kinase 11B)
- CEP43 (centrosomal protein 43)
- CHD8 (chromodomain helicase DNA binding protein 8)
- CHL1 (cell adhesion molecule L1 like)
- CLTCL1 (clathrin heavy chain like 1)
- CNTN6 (contactin 6)
- COQ8A (coenzyme Q8A)
- CREB3L2 (cAMP responsive element binding protein 3 like 2)
- CSMD3 (CUB and Sushi multiple domains 3)
- DACH1 (dachshund family transcription factor 1)
- DYRK1A (dual specificity tyrosine phosphorylation regulated kinase 1A)
- EHBP1 (EH domain binding protein 1)
- EIF4G1 (eukaryotic translation initiation factor 4 gamma 1)
- EPHA5 (EPH receptor A5)
- EPHA6 (EPH receptor A6)
- EPHB6 (EPH receptor B6)
- ETV1 (ETS variant transcription factor 1)
- FGFR3 (fibroblast growth factor receptor 3)
- FLI1 (Fli-1 proto-oncogene, ETS transcription factor)
- FN1 (fibronectin 1)
- FZD1 (frizzled class receptor 1)
- GAB1 (GRB2 associated binding protein 1)
- GAS7 (growth arrest specific 7)
- GLI2 (GLI family zinc finger 2)
- GRB7 (growth factor receptor bound protein 7)
- GRIA3 (glutamate ionotropic receptor AMPA type subunit 3)
- GRK1 (G protein-coupled receptor kinase 1)
- GSDME (gasdermin E)
- GUCY1A2 (guanylate cyclase 1 soluble subunit alpha 2)
- GUCY2C (guanylate cyclase 2C)
- HIF1A (hypoxia inducible factor 1 subunit alpha)
- HNF1A (HNF1 homeobox A)
- HNRNPA2B1 (heterogeneous nuclear ribonucleoprotein A2/B1)
- ID1 (inhibitor of DNA binding 1)
- ILK (integrin linked kinase)
- ITGAV (integrin subunit alpha V)
- ITPR2 (inositol 1,4,5-trisphosphate receptor type 2)
- KAT6B (lysine acetyltransferase 6B)
- KDR (kinase insert domain receptor)
- KIAA1549 (KIAA1549)
- LRRC7 (leucine rich repeat containing 7)
- MAF (MAF bZIP transcription factor)
- MAML3 (mastermind like transcriptional coactivator 3)
- MAP3K1 (mitogen-activated protein kinase kinase kinase 1)
- MAP3K14 (mitogen-activated protein kinase kinase kinase 14)
- MECOM (MDS1 and EVI1 complex locus)
- MEF2A (myocyte enhancer factor 2A)
- MET (MET proto-oncogene, receptor tyrosine kinase)
- NAV3 (neuron navigator 3)
- NCAM1 (neural cell adhesion molecule 1)
- NCOA1 (nuclear receptor coactivator 1)
- NCOA2 (nuclear receptor coactivator 2)
- NCOA3 (nuclear receptor coactivator 3)
- NEK3 (NIMA related kinase 3)
- NPR1 (natriuretic peptide receptor 1)
- NR1H2 (nuclear receptor subfamily 1 group H member 2)
- OBSCN (obscurin, cytoskeletal calmodulin and titin-interacting RhoGEF)
- PAK4 (p21 (RAC1) activated kinase 4)
- PAX3 (paired box 3)
- PDE4DIP (phosphodiesterase 4D interacting protein)
- PDK2 (pyruvate dehydrogenase kinase 2)
- PIK3C2A (phosphatidylinositol-4-phosphate 3-kinase catalytic subunit type 2 alpha)
- PIK3C2G (phosphatidylinositol-4-phosphate 3-kinase catalytic subunit type 2 gamma)
- PLPP5 (phospholipid phosphatase 5)
- PREX2 (phosphatidylinositol-3,4,5-trisphosphate dependent Rac exchange factor 2)
- PRKD2 (protein kinase D2)
- PRKDC (protein kinase, DNA-activated, catalytic subunit)
- PSEN1 (presenilin 1)
- PTPRD (protein tyrosine phosphatase receptor type D)
- PTPRU (protein tyrosine phosphatase receptor type U)
- RAD21 (RAD21 cohesin complex component)
- RBPJ (recombination signal binding protein for immunoglobulin kappa J region)
- RUNX1T1 (RUNX1 partner transcriptional co-repressor 1)
- SCYL1 (SCY1 like pseudokinase 1)
- SIK1 (salt inducible kinase 1)
- SMARCA4 (SWI/SNF related BAF chromatin remodeling complex subunit ATPase 4)
- SS18 (SS18 subunit of BAF chromatin remodeling complex)
- STK31 (serine/threonine kinase 31)
- STK32B (serine/threonine kinase 32B)
- SULF2 (sulfatase 2)
- TET1 (tet methylcytosine dioxygenase 1)
- TEX14 (testis expressed 14, intercellular bridge forming factor)
- TLK1 (tousled like kinase 1)
- TLN1 (talin 1)
- TNN (tenascin N)
- TOP1 (DNA topoisomerase I)
- TOX (thymocyte selection associated high mobility group box)
- TP63 (tumor protein p63)
- TPR (translocated promoter region, nuclear basket protein)
- TRPS1 (transcriptional repressor GATA binding 1)
- TTN (titin)
- TUFT1 (tuftelin 1)
- UBR5 (ubiquitin protein ligase E3 component n-recognin 5)
- VEGFC (vascular endothelial growth factor C)
- WNK1 (WNK lysine deficient protein kinase 1)
- WRN (WRN RecQ like helicase)

Gene list: NCIH838
